Gene list: NCI-H2405
Species: Homo sapiens
Database: Harmonizome dataset GDSC Cell Line Gene Expression Profiles
Description: disease: adenocarcinoma; non-small cell lung cancer (lung primary) (Cell Line Ontology, CLO_0008075)
Set type: cell line
Association: gene-cell line associations by differential expression of gene across cell lines
Measurement: gene expression by microarray

High expression (168):
RBBP8, TUG1, THUMPD1, PON3, CYP3A5, CSNK1A1, FLRT3, THBD, ADH6, CEACAM1, FNDC3B, UBE3A, CXCL5, TOP1, UBFD1, GALNT1, TFAM, MACF1, CDC27, ASXL2, PWP1, DDX18, NDUFAB1, CHRNA9, GOSR1,
VEZF1, METTL9, SEC23IP, MMP7, PAM16, OSBPL8, SMPD2, KIF5B, NBN, EHBP1, ATP2B1, HRH1, SLC4A7, DNAJB14, ATG16L1, SERTAD2, FOXN2, CSPP1, PKN2, BCL10, CXCL3, DCAF13, SMURF2, ARL4A, DDX27,
NFAT5, IGF2BP3, USP47, N4BP2L2, RELN, ZC3H15, NF1, ADAM17, IGFBP1, KRR1, HOMER1, PON2, LRP8, CHD1, TRAK2, LHX1, CCNT1, MED1, VIPR1, GTF2A1, RAB11FIP2, PROCR, CDHR2, CHD9, CCDC59,
DDX21, SOCS6, ETV5, PF4V1, NDE1, PLEKHA1, NDUFC1, FMNL2, ARHGAP26, COQ2, ARHGAP32, SSB, RGS17, DDIT3, PRPF40A, ERCC1, EFNB2, ZFR, SEC62, GAREM1, SLC5A3, HUS1, ZNF12, HEMK2, TIMP4,
ACOX1, BFAR, LGALS7, PNMT, WASHC4, STEAP1, CEBPZ, CDCP1, RWDD1, SLC38A6, CLMN, WBP4, NDUFA3, SENP6, RO60, MAP3K7, ZDHHC14, SNTB2, ATF6, ADD3, CCL20, CXCL6, ZNF148, DSC2, NEK1,
KCNA4, GOLIM4, SHC1, UBXN4, RASAL2, PALB2, RAB3GAP2, YIPF6, SYNCRIP, SETD5, PHLDA1, RPN2, EIF5B, FAF2, USP53, STYXL1, MRPL22, VASP, NCOA3, PRKG1, RMST, CAMP, ZMYND11, WWC2, AKAP10,
CDC42BPA, CEP104, NAB1, DPY19L1, SNX7, EI24, IL1RAP, MPHOSPH10, EIF3A, USP8, EREG, TMCC1, CMTM6, DUSP6, KLF10, MTIF2, TSG101, LYPLA1

Low expression (436):
CAPN15, DPM2, ANAPC2, SBF1, USP21, GTPBP3, TMEM38B, MRPL34, MTERF4, SCRIB, UPF1, ZCCHC4, ZZEF1, MAP1S, RANGAP1, ATG4B, KDM4B, TRMU, RECK, MEX3C, LEPR, GTPBP1, ARAF, N4BP2L2-IT2, WDTC1,
AHDC1, RANBP3, SNAPC4, SPPL2B, WDR82, CIZ1, CLPP, WIZ, MINK1, PMPCA, ERCC2, POLR2E, MEGF8, ANKS1A, SIN3B, PIAS4, FBXL8, PDE1C, UBAP2, ATP13A1, NISCH, PNPLA2, MVK, NXF1, MRM1,
RHOT2, AKAP8, CLEC16A, FKTN, IKBKG, SMAD4, EEF2, SCLY, LOC155060, OAZ1, ATN1, ZC3H3, QTRT1, MAN2B1, SKP2, FASN, EIF4ENIF1, ZNF510, NUP188, EIF3I, SUGP2, OCLM, NR2F6, GGA1, FKSG49,
MAU2, APTX, SERPINB4, PRKCSH, SPSB3, IP6K1, PRPF4, MED24, TBC1D13, HCFC1, MCAM, TPSG1, EXOSC7, INPP5E, RPP14, SHOX, MAPRE3, TECR, SF3B4, NCKIPSD, RAB11FIP3, GBF1, CRTC1, RPA1, CDC34,
CHRNB2, MYBBP1A, CBX7, CCDC51, ZSWIM8, ILF3, ADIPOQ, CHRNB4, MAP2K2, CXXC1, INTS1, TRAF2, JUND, ME2, ID3, MEN1, MST1, RALGDS, RCC1, TYK2, FBXO42, MCM5, CHIC2, FGD1, RNF38,
MADD, SNRNP35, MAP2K4, S100PBP, CLK2, MUC3B, SIGLEC15, PIGC, NELFA, ZBTB39, CAMTA2, TYRP1, RNF123, MAGEA3, KYAT1, MYH9, GAL3ST4, FBXL12, CEP41, ARHGEF18, ODAD2, NFATC2IP, PRKX, LZTS1, PHLPP1,
CLUH, SEMA7A, PRPSAP2, CASP2, CDC37, ZMAT4, OLIG2, C1QTNF3, COPS7B, FHIP2B, RNF122, BSDC1, MASP2, EHMT2, WDR37, EDEM1, PPP1R8, SAFB, SOX10, CRYBB2, LUC7L, QRICH1, ABT1, SCAMP4, ABCA7,
ATP6AP1, SRR, XAB2, PIGQ, POLR2B, CDH6, SLC9A1, NPHP4, TAF6, XPNPEP2, ZFTRAF1, MAN1B1, NOL12, CDK9, RASSF1, MED16, RASSF2, ATP13A2, NUDC, GPX4, CAPZB, SMTN, COPB2, NELL2, KDM1A,
NSD2, TMEM11, KCTD13, BRD1, ASH2L, DUSP8, BAG1, SLC7A6, LRP5L, BMP5, DTNA, PGS1, INTS3, ATP5IF1, ATF6B, DDX49, PACS2, ACD, SEC16A, RCE1, OMG, RFXANK, LRRC47, RNF167, NANS,
ARHGDIA, SF3A2, CSAD, SRRT, PGK2, DDOST, STAC, CRTAM, SZT2, HNRNPM, OVGP1, STX12, RBBP4, CHAF1A, GNG3, TRAPPC2, RHOBTB1, SMARCC2, LMF2, DNMT3B, NAA80, MOAP1, TBL1Y, ZNF248, DRG2,
PHF8, HILPDA, BMP1, AXIN1, GYPB, PRX, DDX17, COPE, FANCC, SCAP, HAGH, BAP1, USP22, NELFB, MEX3D, SH2B1, MAEA, CYBB, SAXO6, MED15, FBXL5, PIM1, MECR, MAPKBP1, PLEKHM2,
HSD17B7, SREBF2, USP48, ARAP2, NFIC, PPP6R1, LSM7, LIFR, INTS5, IGHMBP2, STX16, CECR7, RNF126, SLC1A1, ZNF692, ACYP1, UNG, LETM1, ARFGAP2, TAFAZZIN, SLC25A1, ARHGAP1, ASB1, CAMSAP1, BIN3,
MRPL20, DKFZP434C153, CSF1R, ANKH, KAZALD1, PPIF, ANGPT1, DBP, CAMK2G, FLT3, MED28, GPS2, NCSTN, FBXO9, AKAP8L, PHACTR4, ZNF516, SLC4A1, NAPA, LRRC14, STIMATE, DNMT1, APBB3, COL1A1, TMEM80,
PTPRC, LARS2, PCDHA6, SLC25A17, PIP5K1C, WHR1, STX18, BPHL, EEF1AKMT3, KIF21B, NUP153, CPNE1, MAPK10, CSDC2, FRYL, PSAP, KHSRP, FBXW2, MIA3, ERC1, GIMAP5, ANKZF1, SOX4, KCNAB2, ULK1,
MBD1, VPS39, SLC6A7, COPG2IT1, PASK, SHQ1, ERCC3, ACADL, ATP10A, GTF2F1, PUM1, AIFM1, FAM32A, APAF1, ERP29, TESK1, OTUD3, ZNF79, CSPG5, COL10A1, ETNPPL, SPTAN1, KAT8, GAK, NCK2,
EFR3B, ZNF142, NR4A3, VPS4B, LSM4, TEK, GTPBP2, TUSC2, PTPRJ, MYBPH, RFWD3, DNAJC11, MRPS2, PKN1, FABP4, KCNJ14, FAM153A, MAST3, GFRA1, RUNX1T1, RPL3, BCL2L14, MRTFA, TELO2, ZER1,
RPA2, EXOSC2, SKIC2, WDR19, CD4, DLG4, RPL8, XDH, TOP3A, MIER2, RAD52, FST, ASMT, FAM124B, BCAS1, DHX15, MARCHF2, SIRT4, HOXC5, CCL24, ABCC9, COL15A1, ANGPTL2, ZBTB5, MRPL48,
CD3E, WEE1, SSBP3, VAMP2, SH3BP2, RFNG, INSIG2, ANKRD1, IL18RAP, MAN2A2, DDX11
